Pkinase C
Homo sapiens, Enrichr library Pfam InterPro Domains

Set type: genes whose proteins contain a domain or belong to a family
Resource: ftp://ftp.ebi.ac.uk/pub/databases/interpro/

Genes (43):
AKT1 AKT2 AKT3 CDC42BPA CDC42BPB CDC42BPG CIT DMPK IPR000961 LATS1 LATS2 MAST1 MAST2 MAST3 MAST4 PKN1 PKN2 PKN3 PRKACA PRKCA PRKCB PRKCD PRKCE PRKCG PRKCH
PRKCI PRKCQ PRKCZ ROCK1 ROCK2 RPS6KA1 RPS6KA2 RPS6KA3 RPS6KA4 RPS6KA5 RPS6KA6 RPS6KB1 RPS6KB2 SGK1 SGK2 SGK3 STK38 STK38L
